cellular response to lipid hydroperoxide
Rattus norvegicus, Gene Ontology annotations

Any process that results in a change in state or activity of a cell (in terms of movement, secretion, enzyme production, gene expression, etc.) as a result of a lipid hydroperoxide stimulus. Lipid hydroperoxide is the highly reactive primary oxygenated products of polyunsaturated fatty acids.

Identifier: GO:0071449
Synonyms: cellular response to LHPO
Parent terms: is a response to lipid hydroperoxide; is a cellular response to lipid; is a cellular response to hydroperoxide
Aspect: biological process
Evidence codes: ISO sequence orthology

Genes annotated directly (1):
- Mgst1 (microsomal glutathione S-transferase 1): involved in, ISO
